GO term: regulation of inclusion body assembly
Species: Rattus norvegicus
Database: Gene Ontology annotations
Description: Any process that modulates the rate, frequency, or extent of inclusion body assembly. Inclusion body assembly is the aggregation, arrangement and bonding together of a set of components to form an inclusion body.
Identifier: GO:0090083
Parent terms: is a regulation of cellular component biogenesis; is a regulation of cellular component organization
Regulates: regulates inclusion body assembly
Child terms with annotated genes: negative regulation of inclusion body assembly (14); positive regulation of inclusion body assembly (7); regulation of Lewy body formation (1); regulation of neurofibrillary tangle assembly (8)
Aspect: biological process
Evidence codes: IBA biological aspect of ancestor; IDA direct assay; IEA electronic annotation; ISO sequence orthology

Genes annotated directly (2):
- Bag5 (BAG cochaperone 5): involved in, IDA PMID:15603737; IBA; IEA; ISO
- Sncaip (synuclein, alpha interacting protein): involved in, ISO

Further genes annotated to more specific terms (23):
- Psmc5 (proteasome 26S subunit, ATPase 5)
- Dnajb8 (DnaJ heat shock protein family (Hsp40) member B8)
- Dyrk1a (dual specificity tyrosine phosphorylation regulated kinase 1A)
- Psmc6 (proteasome 26S subunit, ATPase 6)
- Nox1 (NADPH oxidase 1)
- Apoe (apolipoprotein E)
- Clu (clusterin)
- Mir219-2 (microRNA 219-2)
- Dnajb2 (DnaJ heat shock protein family (Hsp40) member B2)
- Dnajb6 (DnaJ heat shock protein family (Hsp40) member B6)
- Hspa1a (heat shock protein family A (Hsp70) member 1A)
- Sacs (sacsin molecular chaperone)
- Hspa1b (heat shock protein family A (Hsp70) member 1B)
- Cdc34 (cell division cycle 34, ubiquitin conjugating enzyme)
- Mir219a1 (microRNA 219a-1)
- Ifnb1 (interferon beta 1)
- Dnajb1 (DnaJ heat shock protein family (Hsp40) member B1)
- Mark2 (microtubule affinity regulating kinase 2)
- Sorl1 (sortilin related receptor 1)
- Hspa2 (heat shock protein family A (Hsp70) member 2)
- Hsf1 (heat shock transcription factor 1)
- Map2 (microtubule-associated protein 2)
- Dnaja4 (DnaJ heat shock protein family (Hsp40) member A4)
